Organism: Homo sapiens
Source: Harmonizome
Proteins participating in complexes by manual literature curation

## Ccd1-Mekk4 complex
Genes: DIXDC1, MAP3K4

## SNARE complex (VAMP3, VAMP4, VAMP8, STX6)
Genes: STX6, VAMP3, VAMP4, VAMP8

## CCND1-CDK4 complex
Genes: CCND1, CDK4

## FHL2-ACT complex
Genes: FHL2, FHL5

## MICA-KLRK1-HCST complex
Genes: HCST, KLRK1

## Rb-HDAC1 complex
Genes: HDAC1, RB1

## Axin2-Ctnnb1-Apc complex
Genes: APC, AXIN2, CTNNB1

## SP1-MCAF2 complex
Genes: ATF7IP2, SP1

## Apaf1 homo-oligomer complex
Genes: APAF1

## Heterodimer complex (CDK9, IL6ST)
Genes: CDK9, IL6ST

## BCL6-HDAC7 complex
Genes: BCL6, HDAC7

## GR-hnRNP U complex
Genes: HNRNPU, NR3C1

## SNX complex (SNX1a, SNX2, SNX4, TFRC)
Genes: SNX1, SNX2, SNX4, TFRC

## HSP70-BAG5-PARK2 complex
Genes: BAG5, PRKN

## MYC-MAX complex
A transcription factor complex that consists of a heterodimer of the bHLH-ZIP proteins Myc and Max. (Gene Ontology, GO_0071943)
Genes: MAX, MYC

## ITGA8-ITGB1 complex
Genes: ITGA8, ITGB1

## HESX1-TLE1 complex
Genes: HESX1, TLE1

## MTNR1A-MTNR1B complex
Genes: MTNR1A, MTNR1B

## Tankyrin 1-tankyrin 2-TRF1 complex
Genes: TERF1, TNKS, TNKS2

## SNARE complex (Stx4, Vamp2, Snap23)
Genes: SNAP23, STX4, VAMP2

## BLM-TOP3A complex
Genes: BLM, TOP3A

## PCNA-p21 complex
A protein complex that contains the cyclin-dependent protein kinase inhibitor p21WAF1/CIP1 bound to PCNA; formation of the complex inhibits DNA replication. (Gene Ontology, GO_0070557)
Genes: CDKN1A, PCNA

## CARMA1-BCL10-MALT1 complex
A protein complex comprising Carma1, Bcl10 and MALT1; plays a role in signal transduction during NF-kappaB activation. (Gene Ontology, GO_0032449)
Genes: BCL10, CARD11, MALT1

## SMRT-SKIP-CBF1 complex
Genes: NCOR2, RBPJ, SNW1

## ABIN2-NFKB1-MAP3K8 complex
A protein complex that contains the precursor form of NF-kappaB (p105), the NF-kappaB inhibitor ABIN-2, and the kinase TPL-2 (MAP3K8); the complex stabilizes TPL-2 and is involved in signaling in lipopolysaccharide (LPS)-stimulated macrophages. (Gene Ontology, GO_0034977)
Genes: MAP3K8, NFKB1, TNIP2

## IGF1-IGFBP3-ALS complex
Genes: IGF1, IGFALS, IGFBP3

## Htt-Dctn1-Hap1 complex
Genes: DCTN1, HAP1, HTT

## ITGA4-ITGB1-CD53 complex
A protein complex that consists of an alpha4-beta1 integrin complex bound to membrane protein CD53, a member of the tetraspan family. (Gene Ontology, GO_0070518)
Genes: CD53, ITGA4, ITGB1

## ArgBP2a-CBL-PTK2B complex
Genes: CBL, PTK2B, SORBS2

## SMN complex (GEMIN2,5, SMN)
Genes: GEMIN2, GEMIN5, SMN1


Collection: CORUM Protein Complexes
